Cataract congenital autosomal dominant
Homo sapiens, Enrichr library Rare Diseases GeneRIF Gene Lists

Set type: genes associated with a disease
Resource: https://www.ncbi.nlm.nih.gov/gene/about-generif

Genes (41):
- CRYBA4 (crystallin beta A4)
- ACO1 (aconitase 1)
- SLC4A11 (solute carrier family 4 member 11)
- EPHA2 (EPH receptor A2)
- MYH9 (myosin heavy chain 9)
- GJA8 (gap junction protein alpha 8)
- PITX2 (paired like homeodomain 2)
- FOXC1 (forkhead box C1)
- CRYBB2 (crystallin beta B2)
- FTL (ferritin light chain)
- OPA1 (OPA1 mitochondrial dynamin like GTPase)
- CRYAA (crystallin alpha A)
- BRD4 (bromodomain containing 4)
- GJA3 (gap junction protein alpha 3)
- MAFA (MAF bZIP transcription factor A)
- NHS (NHS actin remodeling regulator)
- HSF4 (heat shock transcription factor 4)
- PAX6 (paired box 6)
- WFS1 (wolframin ER transmembrane glycoprotein)
- CTRCT37 (Cataract, congenital cerulean type, 5)
- CRYBA2 (crystallin beta A2)
- CRYBB1 (crystallin beta B1)
- CRYGC (crystallin gamma C)
- CRYGB (crystallin gamma B)
- ABCA3 (ATP binding cassette subfamily A member 3)
- COL4A6 (collagen type IV alpha 6 chain)
- MIP (major intrinsic protein of lens fiber)
- CRYGD (crystallin gamma D)
- RRAGA (Ras related GTP binding A)
- CRYGS (crystallin gamma S)
- TFAP2A (transcription factor AP-2 alpha)
- MIR184 (microRNA 184)
- BFSP2 (beaded filament structural protein 2)
- OVOL2 (ovo like zinc finger 2)
- MAF (MAF bZIP transcription factor)
- COL4A1 (collagen type IV alpha 1 chain)
- CRYAB (crystallin alpha B)
- PITX3 (paired like homeodomain 3)
- CRYBA1 (crystallin beta A1)
- CYP1B1 (cytochrome P450 family 1 subfamily B member 1)
- BFSP1 (beaded filament structural protein 1)
